# ZNF432 (zinc finger protein 432)

Organism: Homo sapiens
Source: ChEA3 tissue library, muscle
Content: genes co-expressed with the factor in samples of this tissue

Co-expressed genes (300):
ZNF841, ZNF626, TRNT1, TYW5, ZNF430, ZNF829, ZNF234, ZNF616, SLC33A1, KRABD5, ZNF557, NAPG, ZMYM6, ZNF426, ZNF570, FER, ZNF225, ZNF440, ZNF486, UGGT2, PPIP5K2, FBXO22, METTL8, ZNF675, ZNF470,
ZNF766, ZNF583, CEP57L1, ZFP82, GK5, USP8, ZNF439, PIK3C3, CCDC186, TMEM67, RPGRIP1L, ZNF347, ZNF667, SANBR, ZNF528, GCC2, ZNF43, ZNF708, ZNF674, DNAL1, INTS6, ZNF283, ATM, ZNF791, ZNF621,
ZNF605, ZNF320, ZNF585B, ZRANB3, VTI1A, SLC35A3, ZNF542P, ZNF8, TTC39B, TOR1AIP2, SLC30A4, GPALPP1, SECISBP2L, AFG2A, GDAP2, ZNF121, ZNF81, ZNF665, CCDC144BP, PTPN2, AGO3, ZNF141, ZNF382, STXBP4, ZNF765,
ZNF483, MAP3K13, ZBTB8A, ZNF284, ZNF549, ZNF329, PUS7L, ZNF85, ZNF813, ZNF506, ZNF736, RSPH3, CNOT2, DNAJC10, VPS13B, KIF3A, HSD17B7, ZNF101, ZNF26, AVL9, NPHP3, MRPS17P1, ZNF677, PFN1P2, ZNF490,
ZNF826P, TRAPPC2, NEK5, RUFY2, RSPRY1, ALG9, CEP295, ZNF562, ZNF624, ZNF37A, ZNF431, UGT1A1, SEC14L6, PDE12, LRRC57, AP1S3, MED17, FAM227A, SCLT1, GMEB1, C9orf85, ZNF850, DGKE, ORAI2, EVI5,
CASP8, CHST6, SENP5, POLN, STRC, ZNF419, TRABD2A, CEP89, FAM106A, ATR, PHLPP2, ZNF527, ZNF773, ZNF224, CEP76, ZNF737, SPICE1, ZNF321P, ALPK1, BTBD19, ZNF595, ZNF544, ZNF529, NAALADL2, RP11-526A4.1,
ZNF891, ZNF70, ZNF615, RP5-1000K24.2, ZNF714, DRC9, TRPM3, EIF4E, ZNF200, NBEAL1, CCDC144CP, ARID4B, BBIP1, NPAT, SLC38A6, MINDY2, MCM9, METTL6, PLEKHA3, NLRP12, KIN, ZNF713, TMEM68, WDR5B, ANKLE2,
SMAD2, MTHFD2L, SMG1P7, ZNG1F, RP11-586D19.1, MORN3, MPLKIP, HERC4, ZNF107, MTAP, FBXL2, AFG1L, USP37, ZNF876P, LRRC74B, DISP2, FAM151B, ABCB9, THUMPD1, PLPP2, ZFP14, NBPF10, NANOG, LCN15, ZNF264,
PCNX4, TMEM154, TSPAN10, MOGAT3, CCDC66, IL1RAP, ZNF559, CRYBB2P1, ZNF28, ANKRD30B, ZNF701, NPFFR1, CLEC2D, CYP4F8, ZNF429, POLK, ZNF484, LINC02898, ZNF587, UEVLD, ZNF66, CCR4, CA13, GTF2IP7, NME7,
ZNF660, HAMP, ANKS4B, XIAP, ZNF221, CEP162, SGK3, AC063976.7, IRAK1BP1, LY9, NOX5, ZFP30, SLC35D4, ZNF208, RP5-1063M23.3, KCNK6, ZNG1A, SLC30A7, CENPC, TEX10, CCDC144A, CCL28, CLN8, ZNF44, AP005901.1,
RAB3GAP2, AC156455.2, ZNF100, NEGR1, NWD1, CEP126, QTRT2, SHPRH, DZANK1, WHAMMP3, ANKRD36B, ZNF117, SCAF11, RABGAP1L, ALG11, ATP6V0A2, THADA, CFAP74, ZNF493, DNAJC22, EFHC1, KCNG4, ZNF230, PPP5D1P, LPAL2,
FERRY3, RP11-111M22.2, ZNF880, KIAA0825, ZNF487, CPLANE1, TRIP11, POC1B, ZNF568, ZNF611, MEIOC, ZBTB8B, TNIP3, SLC25A53, ZNF268, CRX, KCNJ15, CNGB1, TRDMT1, MACC1, DNAI4, CFAP221, CCDC90B, VIRMA, ESCO1
